MPO
Homo sapiens, miEAA, miRTarBase mature

microRNAs (3):
hsa-miR-1324 hsa-miR-4716-5p hsa-miR-8485
